Cytotoxic T cell, Lymph node, Nodal B-cell lymphoma
Homo sapiens, CellMarker 2.0

Cell Ontology: CL:0000910
Papers: Dissecting intratumour heterogeneity of nodal B-cell lymphomas at the transcriptional, genetic and drug-response levels. Nature cell biology 2020 (PMID 32541878)
Tissue: Lymph node
Condition: Nodal B-cell lymphoma

Marker genes (5):
- GZMA (granzyme A): experiment (PMID 32541878)
- CD8A (CD8 subunit alpha): experiment (PMID 32541878)
- NKG7 (natural killer cell granule protein 7): experiment (PMID 32541878)
- CCL4/5: experiment (PMID 32541878)
- GZMK (granzyme K): experiment (PMID 32541878)
